Organism: Drosophila melanogaster
Source: FlyBase phenotype annotations (phenotypic class, or the anatomical structure affected)

Genes whose perturbation gives this phenotype (2):
- btd (buttonhead): btd<XG> PMID:7915837
- ems (empty spiracles): ems<3> PMID:7915837

Further genes annotated to more specific terms (10):
- croc (crocodile)
- comm (commissureless)
- cnc (cap-n-collar)
- vvl (ventral veins lacking)
- vnd (ventral nervous system defective)
- Dr (Drop)
- exd (extradenticle)
- ttk (tramtrack)
- D (Dichaete)
- lab (labial)

Phenotype: intercalary segment
Most posterior of the procephalic segments. Contains the tritocerebrum.
Identifier: FBbt:00000010
Parent terms: is a procephalic segment
Child terms with annotated genes: embryonic intercalary segment (8); larval intercalary segment (6); intercalary segment sense organ (2); adult intercalary segment (3); tritocerebrum (10)
